GO term: mitogen-activated protein kinase kinase kinase binding
Species: Homo sapiens
Database: Gene Ontology annotations
Description: Binding to a mitogen-activated protein kinase kinase kinase, a protein that can phosphorylate a MAP kinase kinase.
Identifier: GO:0031435
Synonyms: MAPKKK binding
Parent terms: is a protein kinase binding
Aspect: molecular function
Evidence codes: IBA biological aspect of ancestor; IDA direct assay; IEA electronic annotation; IPI physical interaction; ISS sequence or structural similarity

Genes annotated directly (10):
- DAB2IP (DAB2 interacting protein): enables, IPI with MAP3K5 PMID:12813029
- DUSP19 (dual specificity phosphatase 19): enables, ISS
- MAP3K11 (mitogen-activated protein kinase kinase kinase 11): enables, IPI with MAP4K2 PMID:17584736
- MAP4K2 (mitogen-activated protein kinase kinase kinase kinase 2): enables, IPI with MAP3K11 PMID:17584736
- MARVELD3 (MARVEL domain containing 3): enables, IDA PMID:24567356
- PPEF2 (protein phosphatase with EF-hand domain 2): enables, IPI with MAP3K5 PMID:20674765
- ROR2 (ROR family WNT receptor 2): enables, IPI with MAP3K7 PMID:18762249
- SASH1 (SAM and SH3 domain containing 1): enables, IDA PMID:23776175; IBA
- STK38 (serine/threonine kinase 38): enables, IPI with MAP3K1 PMID:17906693; IPI with MAP3K2 PMID:17906693
- TCF3 (transcription factor 3): enables, IPI with MAP3K10 PMID:19801649

Genes annotated directly: enables, IEA (7):
- DAZAP2 (DAZ associated protein 2)
- MAP2K1 (mitogen-activated protein kinase kinase 1)
- MAPK8IP1 (mitogen-activated protein kinase 8 interacting protein 1)
- PPARA (peroxisome proliferator activated receptor alpha)
- PPP5C (protein phosphatase 5 catalytic subunit)
- TRAF2 (TNF receptor associated factor 2)
- TRIM72 (tripartite motif containing 72)
